Gene set: asthma
Species: Homo sapiens
Database: Harmonizome dataset DISEASES Curated Gene-Disease Association Evidence Scores
Description: A chronic respiratory disease manifested as difficulty breathing due to the narrowing of bronchial passageways.. Tendency of the smooth muscle of the tracheobronchial tree to contract more intensely in response to a given stimulus than it does in the response seen in normal individuals. This condition is present in virtually all symptomatic patients with asthma. The most prominent manifestation of this smooth muscle contraction is a decrease in airway caliber that can be readily measured in the pulmonary function laboratory.|A form of bronchial disorder with three distinct components: airway hyper-responsiveness (RESPIRATORY HYPERSENSITIVITY), airway INFLAMMATION, and intermittent AIRWAY OBSTRUCTION. It is characterized by spasmodic contraction of airway smooth muscle, WHEEZING, and dyspnea (DYSPNEA, PAROXYSMAL).|A bronchial disease that is characterized by chronic inflammation and narrowing of the airways, which is caused by a combination of environmental and genetic factors resulting in recurring periods of wheezing (a whistling sound while breathing), chest tightness, shortness of breath, mucus production and coughing. The symptoms appear due to a variety of triggers such as allergens, irritants, respiratory infections, weather changes, excercise, stress, reflux disease, medications, foods and emotional anxiety. (Experimental Factor Ontology, EFO_0000270)
Set type: disease
Association: gene-disease associations by integrating evidence from manual literature curation
Measurement: association by literature curation

Genes (10):
- ADAM33 (ADAM metallopeptidase domain 33)
- CHI3L1 (chitinase 3 like 1)
- DPP10 (dipeptidyl peptidase like 10)
- IRAK3 (interleukin 1 receptor associated kinase 3)
- MUC7 (mucin 7, secreted)
- NPSR1 (neuropeptide S receptor 1)
- ORMDL3 (ORMDL sphingolipid biosynthesis regulator 3)
- PLA2G7 (phospholipase A2 group VII)
- PTGDR (prostaglandin D2 receptor)
- TBX21 (T-box transcription factor 21)
